# 1500009C09Rik

Organism: Mus musculus
Source: miEAA, miRTarBase mature

microRNAs (1):
mmu-miR-19b-3p
